Transcription factor: MAX (MYC associated transcriptional regulator X)
Species: Homo sapiens
Database: ChEA3 tissue library, all tissues
Content: genes co-expressed with the factor in samples of this tissue

Co-expressed genes (300):
GRAP2, TUBB1, RGS18, CXCR2P1, TREML1, AKAP19, GP1BA, PF4V1, RUFY1, PF4, CABP5, RGS10, GP9, CAVIN2, MAP3K7CL, DAPP1, PTCRA, DDX11L10, MPIG6B, ACRBP, PTGS1, PPBP, CMTM5, BEND2, RP11-1180F24.1,
DDX11L9, AQP10, SPX, RP11-578F21.9, TMEM140, H2AC6, PPBPP2, PTPN18, SELP, GP6, LIMS1, ZNF185, ALOX12, NAT8B, NCOA4, DDX11L2, MARCHF2, DDX11L1, CLEC1B, PTP4A2P2, GGTA1P, ITGB3, SCGB1C1, SCGB1C2, MFAP3L,
SMIM5, SLFN14, LY6G6F, MMD, KIF28P, OST4, RSU1, SMOX, GSTA6P, ENKUR, MINDY1, TRIM40, NCBP2L, CFAP161, WIPF1, RAB27B, XXBAC-BPG32J3.20, ELOVL7, P2RY12, SH3BGRL2, FRMD3, FAXDC2, GFI1B, CD226, TMEM40,
CTSA, NT5C3A, LGALS12, TRBV7-5, SLA2, HACD4, CETP, XK, TUBA8, TAGLN2, WHAMMP2, TRAPPC1, FERMT3, E2F6P4, ITGA2B, CPNE5, KIF2A, VSIG2, PKHD1L1, TUBA4A, THEM5, PCGF5, UBXN11, PRKAR2B, LDLRAP1,
CTD-3214H19.16, TMEM91, ARPC1B, MTPN, RAB37, GNG11, MIR1199, STXBP2, MPP1, TLR5, FO538757.2, H3C10, GPSM3, GLYATL1P1, SH3BGRL3, HSD17B3, MBNL1, DOK2, OAZ1, DDX11L16, RP11-142C4.5, HLA-E, ESAM, PSTPIP2, CNST,
MLH3, STX11, SKAP2, CCND3, FYB1, ARHGAP6, AGBL5, P2RX1, CARD19, SNAP23, R3HDM4, SCFD2, DYTN, LPAR5, PDE6H, RPL23AP7, PADI4, ILK, RASA3, GPR55, LY6G6E, BIN2, ANKRD55, TSPAN33, TNFSF4,
WBP2, ANO6, RP11-142C4.4, PIP4P2, OR7E36P, RABGAP1L, RAB31, LSMEM1, ADIPOR1, TREML3P, BMP6, EHD3, TLN1, RP11-632K20.7, RRM2P3, F13A1, SNN, GPX1, RP3-370M22.8, ITM2B, CTDSPL, PLEKHO1, LAMTOR1, MFSD1, NT5M,
TRBV7-4, TBXAS1, C11orf21, TM6SF1, IKBKG, LRRC32, RNF11, TGFB1, VSIR, TAL1, PDZK1IP1, LIMS3, CLEC12A, STK40, FCER1G, PIK3CG, TMEM71, FLI1, ADGRE1, SPDYC, NFE2, SMIM3, ABTB1, JSRP1, LEPROT,
PDLIM1, SLC10A3, RGS6, PRKCD, RAB4A, P2RY13, EFHC2, CATSPER1, PIP4K2A, CA2, RASGRP2, PLEKHA8P1, ARHGAP18, ARHGAP45, PGRMC1, SH3BGRL, LYN, LILRA1, CTC-435M10.3, ARRB2, HCLS1, MOB3C, YPEL5, MORC1, VCL,
PTPRJ, METTL21EP, TPST2, SELPLG, DAMA-236L13.19, ARHGDIB, UNC13D, EVI2B, PLA2G12A, HBQ1, RAB32, PRUNE1, PRKCB, THEMIS2, RIOK3, ABLIM3, H1-6, PBXIP1, TRPC2, WAS, DPEP2, ARHGAP30, SMAP2, RHOG, ATP2A3,
IKZF1, STAT5B, CDKN2D, LY6G6D, TECPR2, SLC40A1, DAZAP2, ADGRE5, TRIM58, GP5, CTDSP1, TMEM164, CAPZB, RP11-1113L8.6, LAT, FGD3, MEPCE, GAS2L1, CFP, SLC24A3, FMNL1, STOM, HEXIM2, RP11-203M5.6, CORO1A,
RASSF5, UBA7, TMBIM1, AOAH, RIPOR2, LCP2, TC2N, RIN3, LRRC25, RAC2, BTK, GASK1A, ARHGAP25, GMIP, TRBV5-4, UBL4A, PLCB2, DDX18P1, ASS1P1, LAPTM5, B2M, RAP1A, ANKDD1B, SUSD1, CASP4
